# TAP2 binding (GO:0046979)

Organism: Mus musculus
Source: miEAA, GO Annotations indirect mature

microRNAs (19):
- mmu-miR-804
- mmu-miR-1195
- mmu-miR-126a-5p
- mmu-miR-324-3p
- mmu-miR-3082-5p
- mmu-miR-876-5p
- mmu-miR-3474
- mmu-miR-181a-5p
- mmu-miR-181d-5p
- mmu-miR-759
- mmu-miR-298-5p
- mmu-miR-665-3p
- mmu-miR-181c-5p
- mmu-miR-712-5p
- mmu-miR-3473c
- mmu-miR-181b-5p
- mmu-miR-3058-5p
- mmu-miR-3089-5p
- mmu-miR-709
